Organism: Homo sapiens
Source: Harmonizome dataset Pathway Commons Protein-Protein Interactions
Set type: interacting protein
Association: protein-protein associations from low-throughput or high-throughput protein-protein interaction data
Measurement: association by data aggregation

Genes (1):
PML

Gene set: CSNK2A3
casein kinase 2, alpha 3 polypeptide. This gene encodes a protein that is highly similar to the casein kinase II alpha protein. Casein kinase II is a serine/threonine protein kinase complex that phosphorylates numerous substrates including casein. The alpha subunit is the catalytic component of the complex. Mutations in this gene may be associated with a susceptibility to lung cancer. There are contradictory views among published reports of this gene as to whether or not it is a protein-coding gene or a processed pseudogene (PMIDs: 20625391, 20625391 and 10094393). [provided by RefSeq, Feb 2012] (NCBI Entrez Gene Database, 283106)
Link: http://www.ncbi.nlm.nih.gov/gene/283106
